Organism: Homo sapiens
Source: TFLink, small- and large-scale evidence (part 1 of 5)

Targets (15229):
A1BG, A1CF, A2M, A2ML1, AAAS, AACS, AADAC, AADAT, AAGAB, AAK1, AAMDC, AAMP, AANAT, AAR2, AARD, AARS1, AARS2, AARSD1, AASDH, AASDHPPT, AASS, AATF, ABAT, ABCA1, ABCA10,
ABCA2, ABCA3, ABCA4, ABCA5, ABCA6, ABCA7, ABCA8, ABCA9, ABCB1, ABCB10, ABCB5, ABCB6, ABCB7, ABCB8, ABCB9, ABCC1, ABCC10, ABCC12, ABCC2, ABCC3, ABCC4, ABCC5, ABCD1, ABCD2, ABCD3,
ABCD4, ABCE1, ABCF1, ABCF2, ABCF3, ABCG1, ABCG2, ABHD1, ABHD10, ABHD11, ABHD12, ABHD12B, ABHD13, ABHD14A, ABHD14A-ACY1, ABHD14B, ABHD15, ABHD16A, ABHD17A, ABHD17B, ABHD17C, ABHD18, ABHD2, ABHD3, ABHD4,
ABHD5, ABHD6, ABHD8, ABI1, ABI2, ABI3, ABITRAM, ABL1, ABL2, ABLIM1, ABLIM2, ABLIM3, ABR, ABRACL, ABRAXAS1, ABRAXAS2, ABT1, ABTB1, ABTB2, ABTB3, ACAA1, ACAA2, ACACA, ACACB, ACAD10,
ACAD11, ACAD8, ACAD9, ACADL, ACADM, ACADS, ACADSB, ACADVL, ACAP1, ACAP2, ACAP3, ACAT1, ACAT2, ACBD3, ACBD4, ACBD5, ACBD6, ACBD7, ACCS, ACCSL, ACD, ACE, ACE2, ACER2, ACER3,
ACHE, ACIN1, ACKR2, ACKR3, ACKR4, ACKR5, ACLY, ACMSD, ACO1, ACO2, ACOD1, ACOT1, ACOT11, ACOT13, ACOT2, ACOT6, ACOT7, ACOT8, ACOT9, ACOX1, ACOX2, ACOX3, ACOXL, ACP1, ACP2,
ACP3, ACP6, ACRBP, ACSBG2, ACSF2, ACSF3, ACSL1, ACSL3, ACSL4, ACSL5, ACSL6, ACSM1, ACSM2B, ACSM3, ACSM5, ACSM6, ACSS1, ACSS2, ACSS3, ACTA1, ACTA2, ACTB, ACTG1, ACTG2, ACTL10,
ACTL6A, ACTL6B, ACTL8, ACTMAP, ACTN1, ACTN2, ACTN3, ACTN4, ACTR10, ACTR1A, ACTR1B, ACTR2, ACTR3, ACTR3B, ACTR3C, ACTR5, ACTR6, ACTR8, ACTRT3, ACVR1, ACVR1B, ACVR1C, ACVR2A, ACVR2B, ACY1,
ACY3, ACYP1, ACYP2, ADA, ADA2, ADAD1, ADAM10, ADAM11, ADAM12, ADAM15, ADAM17, ADAM19, ADAM22, ADAM23, ADAM28, ADAM29, ADAM33, ADAM8, ADAM9, ADAMTS1, ADAMTS10, ADAMTS13, ADAMTS14, ADAMTS15, ADAMTS16,
ADAMTS17, ADAMTS18, ADAMTS20, ADAMTS3, ADAMTS5, ADAMTS6, ADAMTS7, ADAMTSL3, ADAMTSL4, ADAMTSL5, ADAP1, ADAP2, ADAR, ADARB1, ADARB2, ADAT1, ADAT2, ADAT3, ADCK1, ADCK2, ADCK5, ADCY10, ADCY2, ADCY3, ADCY5,
ADCY6, ADCY7, ADCY8, ADCY9, ADCYAP1, ADCYAP1R1, ADD1, ADD2, ADD3, ADGB, ADGRA1, ADGRA2, ADGRA3, ADGRB1, ADGRB2, ADGRB3, ADGRD1, ADGRD2, ADGRE2, ADGRE3, ADGRE5, ADGRF3, ADGRF5, ADGRG1, ADGRG3,
ADGRG4, ADGRG5, ADGRG6, ADGRG7, ADGRL1, ADGRL2, ADGRL3, ADGRL4, ADGRV1, ADH4, ADH5, ADH6, ADH7, ADHFE1, ADI1, ADIPOR1, ADIPOR2, ADIRF, ADISSP, ADK, ADM, ADM2, ADM5, ADNP, ADO,
ADORA1, ADORA2A, ADORA2B, ADORA3, ADPGK, ADPRH, ADPRHL1, ADPRM, ADPRS, ADRA1A, ADRA1B, ADRA1D, ADRA2A, ADRA2B, ADRA2C, ADRB1, ADRB2, ADRM1, ADSL, ADSS1, ADSS2, ADTRP, AEBP1, AEBP2, AEN,
AFAP1, AFAP1L1, AFDN, AFF1, AFF3, AFF4, AFG1L, AFG2A, AFG2B, AFG3L2, AFMID, AFP, AFTPH, AGA, AGAP1, AGAP2, AGAP3, AGBL2, AGBL3, AGBL4, AGBL5, AGFG1, AGFG2, AGGF1, AGK,
AGL, AGMAT, AGO1, AGO2, AGO3, AGO4, AGPAT1, AGPAT3, AGPAT4, AGPAT5, AGPS, AGR2, AGRN, AGT, AGTPBP1, AGTR1, AGTRAP, AGXT, AGXT2, AHCTF1, AHCY, AHCYL1, AHCYL2, AHDC1, AHI1,
AHNAK, AHNAK2, AHR, AHRR, AHSA1, AHSA2P, AHSG, AICDA, AIDA, AIF1, AIF1L, AIFM1, AIFM2, AIG1, AIM2, AIMP1, AIMP2, AIP, AIPL1, AIRE, AIRIM, AJAP1, AJM1, AJUBA, AK2,
AK3, AK4, AK5, AK6, AK7, AK8, AK9, AKAP1, AKAP10, AKAP11, AKAP12, AKAP13, AKAP17A, AKAP19, AKAP3, AKAP5, AKAP6, AKAP7, AKAP8, AKAP8L, AKAP9, AKIP1, AKIRIN1, AKIRIN2, AKNA,
AKNAD1, AKR1A1, AKR1B1, AKR1B10, AKR1B15, AKR1C1, AKR1C4, AKR1D1, AKR7A2, AKT1, AKT1S1, AKT2, AKT3, AKTIP, ALAD, ALAS1, ALB, ALCAM, ALDH16A1, ALDH18A1, ALDH1A1, ALDH1A2, ALDH1A3, ALDH1B1, ALDH1L1,
ALDH1L2, ALDH2, ALDH3A1, ALDH3A2, ALDH3B1, ALDH3B2, ALDH4A1, ALDH5A1, ALDH6A1, ALDH7A1, ALDH8A1, ALDH9A1, ALDOA, ALDOC, ALG1, ALG10, ALG10B, ALG11, ALG12, ALG13, ALG14, ALG1L1P, ALG2, ALG3, ALG5,
ALG6, ALG8, ALG9, ALK, ALKAL2, ALKBH1, ALKBH2, ALKBH3, ALKBH4, ALKBH5, ALKBH6, ALKBH7, ALKBH8, ALLC, ALMS1, ALOX12B, ALOX15B, ALOX5, ALOX5AP, ALOXE3, ALPK1, ALPK2, ALPL, ALS2, ALS2CL,
ALX4, ALYREF, AMACR, AMBP, AMBRA1, AMD1, AMDHD1, AMDHD2, AMER1, AMER3, AMFR, AMIGO1, AMIGO2, AMMECR1, AMMECR1L, AMN, AMN1, AMOT, AMOTL1, AMOTL2, AMPD2, AMPD3, AMPH, AMT, AMTN,
AMY2A, AMZ1, AMZ2, ANAPC1, ANAPC10, ANAPC11, ANAPC13, ANAPC15, ANAPC16, ANAPC2, ANAPC4, ANAPC5, ANAPC7, ANG, ANGEL1, ANGEL2, ANGPT1, ANGPT2, ANGPT4, ANGPTL1, ANGPTL2, ANGPTL4, ANGPTL6, ANGPTL8, ANK1,
ANK2, ANK3, ANKAR, ANKDD1A, ANKDD1B, ANKEF1, ANKFY1, ANKH, ANKHD1, ANKHD1-EIF4EBP3, ANKIB1, ANKLE2, ANKMY1, ANKMY2, ANKRA2, ANKRD1, ANKRD10, ANKRD11, ANKRD12, ANKRD13A, ANKRD13B, ANKRD13C, ANKRD13C-DT, ANKRD13D, ANKRD16,
ANKRD17, ANKRD18A, ANKRD18B, ANKRD2, ANKRD20A3P, ANKRD20A4P, ANKRD22, ANKRD23, ANKRD24, ANKRD26, ANKRD27, ANKRD28, ANKRD29, ANKRD31, ANKRD33B, ANKRD34A, ANKRD34B, ANKRD36, ANKRD36B, ANKRD36C, ANKRD37, ANKRD39, ANKRD40, ANKRD40CL, ANKRD42,
ANKRD44, ANKRD46, ANKRD49, ANKRD50, ANKRD52, ANKRD53, ANKRD54, ANKRD55, ANKRD6, ANKRD60, ANKRD61, ANKRD62, ANKRD63, ANKRD65, ANKRD7, ANKRD9, ANKS1A, ANKS1B, ANKS3, ANKS4B, ANKS6, ANKUB1, ANKZF1, ANLN, ANO10,
ANO3, ANO4, ANO5, ANO6, ANO7, ANO8, ANO9, ANOS1, ANP32A, ANP32B, ANP32E, ANPEP, ANTKMT, ANTXR1, ANTXR2, ANTXRL, ANXA1, ANXA10, ANXA11, ANXA13, ANXA2, ANXA2R, ANXA3, ANXA4, ANXA5,
ANXA6, ANXA7, ANXA9, AOAH, AOC2, AOPEP, AOX1, AP1AR, AP1B1, AP1G1, AP1G2, AP1M1, AP1S1, AP1S2, AP1S3, AP2A1, AP2A2, AP2B1, AP2M1, AP2S1, AP3B1, AP3B2, AP3D1, AP3M1, AP3M2,
AP3S1, AP3S2, AP4B1, AP4E1, AP4M1, AP4S1, AP5B1, AP5M1, AP5S1, AP5Z1, APAF1, APBA1, APBA2, APBA3, APBB1, APBB1IP, APBB2, APBB3, APC, APC2, APCDD1, APEH, APELA, APEX1, APEX2,
APH1A, APH1B, API5, APIP, APLF, APLN, APLP1, APLP2, APMAP, APOA1, APOA2, APOA5, APOB, APOBEC1, APOBEC3A, APOBEC3B, APOBEC3C, APOBEC3D, APOBR, APOC1, APOC2, APOC3, APOC4, APOD, APOE,
APOF, APOH, APOL1, APOL2, APOL3, APOL6, APOLD1, APOM, APOO, APOOL, APP, APPBP2, APPL1, APPL2, APRT, APTX, AQP10, AQP11, AQP2, AQP3, AQP6, AQP7, AQR, AR, ARAF,
ARAP1, ARAP2, ARAP3, ARB2A, ARC, ARCN1, AREG, AREL1, ARF1, ARF3, ARF4, ARF5, ARF6, ARFGAP1, ARFGAP2, ARFGAP3, ARFGEF1, ARFGEF2, ARFGEF3, ARFIP1, ARFIP2, ARFRP1, ARG1, ARG2, ARGLU1,
ARHGAP1, ARHGAP10, ARHGAP11A, ARHGAP11B, ARHGAP12, ARHGAP15, ARHGAP17, ARHGAP18, ARHGAP19, ARHGAP20, ARHGAP21, ARHGAP22, ARHGAP23, ARHGAP24, ARHGAP25, ARHGAP26, ARHGAP27, ARHGAP28, ARHGAP29, ARHGAP30, ARHGAP31, ARHGAP32, ARHGAP33, ARHGAP39, ARHGAP4,
ARHGAP40, ARHGAP42, ARHGAP44, ARHGAP45, ARHGAP5, ARHGAP6, ARHGAP8, ARHGAP9, ARHGDIA, ARHGDIB, ARHGDIG, ARHGEF1, ARHGEF10, ARHGEF10L, ARHGEF11, ARHGEF12, ARHGEF16, ARHGEF17, ARHGEF18, ARHGEF19, ARHGEF2, ARHGEF25, ARHGEF26, ARHGEF28, ARHGEF3,
ARHGEF35, ARHGEF37, ARHGEF38, ARHGEF39, ARHGEF4, ARHGEF40, ARHGEF5, ARHGEF6, ARHGEF7, ARHGEF9, ARID1A, ARID1B, ARID2, ARID3A, ARID3B, ARID3C, ARID4A, ARID4B, ARID5A, ARID5B, ARIH1, ARIH2, ARIH2OS, ARK2C, ARK2N,
ARL1, ARL11, ARL13B, ARL14, ARL14EP, ARL15, ARL16, ARL17A, ARL2, ARL2-SNX15, ARL2BP, ARL3, ARL4A, ARL4C, ARL4D, ARL5A, ARL5B, ARL5C, ARL6, ARL6IP1, ARL6IP4, ARL6IP5, ARL6IP6, ARL8A, ARL8B,
ARL9, ARLN, ARMC1, ARMC10, ARMC12, ARMC2, ARMC5, ARMC6, ARMC7, ARMC8, ARMC9, ARMCX2, ARMCX4, ARMCX5, ARMCX6, ARMH1, ARMH3, ARMH4, ARNT, ARNT2, ARPC1A, ARPC1B, ARPC2, ARPC3, ARPC4,
ARPC4-TTLL3, ARPC5, ARPC5L, ARPIN, ARPIN-AP3S2, ARPP19, ARPP21, ARRB1, ARRB2, ARRDC1, ARRDC2, ARRDC3, ARRDC4, ARSA, ARSB, ARSD, ARSF, ARSG, ARSJ, ARSK, ART4, ART5, ARTN, ARV1, ARX,
AS3MT, ASAH1, ASAH2, ASAH2B, ASAP1, ASAP2, ASAP3, ASB1, ASB13, ASB15, ASB16, ASB2, ASB3, ASB4, ASB5, ASB6, ASB7, ASB8, ASB9, ASCC1, ASCC2, ASCC3, ASCL1, ASCL3, ASDURF,
ASF1A, ASF1B, ASGR1, ASGR2, ASH1L, ASH2L, ASIC1, ASIC2, ASIC3, ASIC4, ASL, ASMTL, ASNS, ASNSD1, ASPG, ASPH, ASPHD1, ASPHD2, ASPM, ASPNAT, ASPSCR1, ASRGL1, ASS1, ASTE1, ASTL,
ASTN2, ASXL1, ASXL2, ASXL3, ATAD1, ATAD2, ATAD2B, ATAD3A, ATAD3B, ATAD3C, ATAD5, ATAT1, ATE1, ATF1, ATF2, ATF3, ATF4, ATF5, ATF6, ATF6B, ATF7, ATF7-NPFF, ATF7IP, ATF7IP2, ATG10,
ATG101, ATG12, ATG13, ATG14, ATG16L1, ATG16L2, ATG2A, ATG2B, ATG3, ATG4A, ATG4B, ATG4C, ATG4D, ATG5, ATG7, ATG9A, ATG9B, ATIC, ATL1, ATL2, ATL3, ATM, ATMIN, ATN1, ATOH1,
ATOH8, ATOSA, ATOSB, ATOX1, ATP10B, ATP10D, ATP11A, ATP11B, ATP11C, ATP12A, ATP13A1, ATP13A2, ATP13A3, ATP13A4, ATP1A1, ATP1A2, ATP1A3, ATP1A4, ATP1B1, ATP1B3, ATP23, ATP2A2, ATP2A3, ATP2B1, ATP2B2,
ATP2B4, ATP2C1, ATP2C2, ATP4A, ATP5F1A, ATP5F1B, ATP5F1C, ATP5F1D, ATP5F1E, ATP5F1EP2, ATP5IF1, ATP5MC1, ATP5MC2, ATP5MC3, ATP5ME, ATP5MF, ATP5MF-PTCD1, ATP5MG, ATP5MJ, ATP5MK, ATP5PB, ATP5PD, ATP5PF, ATP5PO, ATP6AP1,
ATP6AP1L, ATP6V0A1, ATP6V0A2, ATP6V0A4, ATP6V0B, ATP6V0C, ATP6V0D1, ATP6V0D2, ATP6V0E1, ATP6V0E2, ATP6V1A, ATP6V1B1, ATP6V1B2, ATP6V1C1, ATP6V1C2, ATP6V1D, ATP6V1E1, ATP6V1E2, ATP6V1F, ATP6V1G1, ATP6V1G2, ATP6V1G2-DDX39B, ATP6V1G3, ATP6V1H, ATP7A,
ATP7B, ATP8A1, ATP8A2, ATP8B1, ATP8B2, ATP8B3, ATP8B4, ATP9A, ATP9B, ATPAF1, ATPAF2, ATPSCKMT, ATR, ATRAID, ATRIP, ATRN, ATRX, ATXN1, ATXN10, ATXN1L, ATXN2, ATXN2L, ATXN3, ATXN7, ATXN7L1,
ATXN7L2, ATXN7L3, ATXN7L3B, AUH, AUNIP, AUP1, AURKA, AURKAIP1, AURKB, AURKC, AUTS2, AVEN, AVL9, AVPI1, AVPR1A, AVPR1B, AVPR2, AXDND1, AXIN1, AXIN2, AXL, AZGP1, AZI2, AZIN1, AZIN2,
B2M, B3GALNT1, B3GALNT2, B3GALT2, B3GALT4, B3GALT6, B3GAT1, B3GAT2, B3GAT3, B3GLCT, B3GNT2, B3GNT4, B3GNT5, B3GNT6, B3GNT7, B4GALNT1, B4GALNT3, B4GALNT4, B4GALT1, B4GALT2, B4GALT3, B4GALT4, B4GALT5, B4GALT6, B4GALT7,
B4GAT1, B9D1, B9D2, BAALC, BABAM1, BABAM2, BACE1, BACE2, BACH1, BACH2, BAD, BAG1, BAG2, BAG3, BAG4, BAG5, BAG6, BAHCC1, BAHD1, BAIAP2, BAIAP2L1, BAIAP2L2, BAIAP3, BAK1, BAMBI,
BANF1, BANK1, BANP, BAP1, BAP18, BARD1, BARHL1, BARHL2, BARX2, BASP1, BATF, BATF2, BATF3, BAX, BAZ1A, BAZ1B, BAZ2A, BAZ2B, BBC3, BBIP1, BBLN, BBOF1, BBOX1, BBS1, BBS10,
BBS12, BBS2, BBS4, BBS5, BBS7, BBS9, BBX, BCAM, BCAN, BCAP29, BCAP31, BCAR1, BCAR3, BCAS1, BCAS2, BCAS3, BCAS4, BCAT1, BCAT2, BCCIP, BCDIN3D, BCHE, BCKDHA, BCKDHB, BCKDK,
BCL10, BCL11A, BCL11B, BCL2, BCL2A1, BCL2L1, BCL2L11, BCL2L12, BCL2L13, BCL2L14, BCL2L2, BCL3, BCL6, BCL6B, BCL7A, BCL7B, BCL7C, BCL9, BCL9L, BCLAF1, BCO1, BCO2, BCOR, BCORL1, BCR,
BCS1L, BDH1, BDH2, BDKRB1, BDNF, BDP1, BEAN1, BECN1, BEGAIN, BEND3, BEND4, BEND5, BEND6, BEND7, BEST1, BEST3, BET1, BET1L, BEX2, BEX3, BEX4, BFAR, BFSP1, BFSP2, BGN,
BHLHA15, BHLHE22, BHLHE23, BHLHE40, BHLHE41, BICC1, BICD1, BICD2, BICDL1, BICDL2, BICRA, BICRAL, BID, BIK, BIN1, BIN2, BIN3, BIRC2, BIRC3, BIRC5, BIRC6, BIRC7, BIVM, BIVM-ERCC5, BKGD,
BLACE, BLCAP, BLK, BLM, BLMH, BLNK, BLOC1S1, BLOC1S2, BLOC1S3, BLOC1S4, BLOC1S5, BLOC1S5-TXNDC5, BLOC1S6, BLTP1, BLTP2, BLTP3A, BLTP3B, BLVRA, BLVRB, BLZF1, BMAL1, BMAL2, BMERB1, BMF, BMI1,
BMP1, BMP2, BMP2K, BMP4, BMP5, BMP6, BMP7, BMP8B, BMPR1A, BMPR1B, BMPR2, BMS1, BMX, BNC1, BNC2, BNIP1, BNIP2, BNIP3, BNIP3L, BOC, BOD1, BOD1L1, BOLA1, BOLA3, BOLL,
BOP1, BORA, BORCS5, BORCS6, BORCS7, BORCS7-ASMT, BORCS8, BPGM, BPHL, BPI, BPIFB1, BPIFB2, BPIFB4, BPNT1, BPNT2, BPTF, BRAF, BRAP, BRAT1, BRCA1, BRCA2, BRCC3, BRD10, BRD2, BRD3,
BRD3OS, BRD4, BRD7, BRD8, BRD9, BRF1, BRF2, BRI3, BRI3BP, BRICD5, BRINP1, BRINP2, BRINP3, BRIP1, BRIX1, BRK1, BRME1, BRMS1, BRMS1L, BROX, BRPF1, BRPF3, BRSK1, BRSK2, BRWD1,
BRWD3, BSCL2, BSDC1, BSG, BSN, BSND, BSPH1, BSPRY, BST1, BST2, BSX, BTAF1, BTBD1, BTBD10, BTBD16, BTBD18, BTBD19, BTBD3, BTBD6, BTBD7, BTBD8, BTC, BTD, BTF3, BTF3L4,
BTG1, BTG2, BTG3, BTG4, BTK, BTLA, BTN2A1, BTN2A2, BTN3A2, BTN3A3, BTNL8, BTNL9, BTRC, BUB1, BUB1B, BUB3, BUD13, BUD23, BUD31, BYSL, BZW1, BZW2, C10orf143, C10orf53, C10orf67,
C10orf71, C10orf90, C11orf24, C11orf42, C11orf52, C11orf65, C11orf68, C11orf71, C11orf86, C11orf87, C11orf91, C11orf96, C11orf97, C11orf98, C12orf42, C12orf43, C12orf57, C12orf60, C12orf76, C14orf119, C14orf132, C14orf180, C14orf39, C14orf93, C15orf40,
C15orf61, C15orf62, C16orf46, C16orf54, C16orf78, C16orf86, C16orf89, C16orf95, C17orf100, C17orf58, C17orf67, C17orf75, C18orf21, C18orf32, C18orf54, C19orf12, C19orf25, C19orf33, C19orf38, C19orf44, C19orf47, C19orf48P, C19orf53, C19orf67, C19orf73,
C1D, C1GALT1, C1GALT1C1, C1orf105, C1orf116, C1orf122, C1orf159, C1orf162, C1orf167, C1orf174, C1orf185, C1orf21, C1orf210, C1orf216, C1orf226, C1orf232, C1orf35, C1orf50, C1orf52, C1orf53, C1orf54, C1orf56, C1orf74, C1orf87, C1orf94,
C1QBP, C1QC, C1QL1, C1QL2, C1QL4, C1QTNF1, C1QTNF2, C1QTNF6, C1QTNF7, C1QTNF9, C1QTNF9B, C1R, C1RL, C1S, C2, C20orf203, C20orf96, C21orf58, C21orf91, C22orf23, C22orf39, C22orf46P, C2CD2, C2CD2L, C2CD3,
C2CD4A, C2CD4B, C2CD4C, C2CD4D, C2CD5, C2orf15, C2orf42, C2orf68, C2orf69, C2orf72, C2orf76, C2orf81, C2orf92, C3, C3orf36, C3orf38, C3orf49, C3orf52, C3orf62, C3orf80, C3orf85, C3orf86P, C4BPA, C4BPB, C4orf17,
C4orf33, C4orf36, C4orf46, C4orf50, C4orf51, C5, C5AR1, C5AR2, C5orf15, C5orf22, C5orf24, C5orf34, C5orf47, C5orf52, C5orf63, C6orf120, C6orf132, C6orf136, C6orf47, C6orf52, C6orf58, C6orf62, C6orf89, C7orf25, C7orf57,
C8A, C8B, C8G, C8orf33, C8orf34, C8orf44, C8orf48, C8orf58, C8orf76, C8orf82, C8orf88, C9, C9orf152, C9orf40, C9orf43, C9orf72, C9orf78, C9orf85, CA10, CA11, CA12, CA13, CA14, CA2, CA3,
CA5A, CA5B, CA8, CA9, CAAP1, CAB39, CAB39L, CABCOCO1, CABIN1, CABLES1, CABLES2, CABP1, CABS1, CABYR, CACFD1, CACHD1, CACNA1A, CACNA1B, CACNA1C, CACNA1D, CACNA1G, CACNA1H, CACNA1S, CACNA2D1, CACNA2D3,
CACNA2D4, CACNB1, CACNB2, CACNB3, CACNB4, CACNG2, CACNG4, CACNG6, CACNG7, CACTIN, CACUL1, CACYBP, CAD, CADM1, CADM2, CADM3, CADM4, CADPS, CADPS2, CAGE1, CALB1, CALB2, CALCA, CALCB, CALCOCO1,
CALCOCO2, CALCRL, CALD1, CALM1, CALM2, CALM3, CALML4, CALN1, CALR, CALR3, CALU, CALY, CAMK1D, CAMK2B, CAMK2D, CAMK2G, CAMK2N1, CAMK2N2, CAMK4, CAMKK1, CAMKK2, CAMKMT, CAMLG, CAMSAP1, CAMSAP2,
CAMSAP3, CAMTA1, CAMTA2, CAND1, CANT1, CANX, CAP1, CAPG, CAPN1, CAPN10, CAPN11, CAPN12, CAPN13, CAPN14, CAPN15, CAPN2, CAPN5, CAPN7, CAPN8, CAPNS1, CAPRIN1, CAPRIN2, CAPS, CAPS2, CAPSL,
CAPZA1, CAPZA2, CAPZB, CARD10, CARD14, CARD19, CARD8, CARD9, CARF, CARHSP1, CARINH, CARM1, CARMIL1, CARMIL2, CARMIL3, CARNMT1, CARS1, CARS2, CASC3, CASD1, CASK, CASKIN1, CASKIN2, CASP1, CASP10,
CASP14, CASP2, CASP3, CASP4, CASP6, CASP7, CASP8, CASP9, CASQ1, CAST, CASTOR1, CASTOR2, CASTOR3P, CASZ1, CAT, CATIP, CATSPER4, CATSPERB, CATSPERD, CATSPERE, CATSPERG, CATSPERZ, CAV1, CAVIN1, CAVIN2,
CAVIN3, CBARP, CBFA2T2, CBFA2T3, CBFB, CBL, CBLB, CBLL1, CBLN1, CBLN2, CBLN3, CBR1, CBR3, CBR4, CBS, CBX1, CBX2, CBX3, CBX4, CBX5, CBX6, CBX7, CBX8, CBY1, CC2D1A,
CC2D1B, CC2D2A, CC2D2B, CCAR1, CCAR2, CCBE1, CCDC102A, CCDC102B, CCDC106, CCDC107, CCDC110, CCDC112, CCDC116, CCDC117, CCDC12, CCDC121, CCDC122, CCDC124, CCDC125, CCDC126, CCDC127, CCDC13, CCDC134, CCDC136, CCDC137,
CCDC138, CCDC14, CCDC142, CCDC144A, CCDC146, CCDC148, CCDC149, CCDC15, CCDC150, CCDC154, CCDC157, CCDC159, CCDC163, CCDC166, CCDC167, CCDC169, CCDC17, CCDC170, CCDC171, CCDC174, CCDC175, CCDC177, CCDC18, CCDC180, CCDC183,
CCDC184, CCDC186, CCDC187, CCDC190, CCDC191, CCDC192, CCDC194, CCDC196, CCDC198, CCDC200, CCDC22, CCDC24, CCDC25, CCDC28A, CCDC28A-AS1, CCDC3, CCDC30, CCDC32, CCDC33, CCDC34, CCDC38, CCDC39, CCDC40, CCDC42, CCDC43,
CCDC47, CCDC50, CCDC51, CCDC57, CCDC59, CCDC6, CCDC60, CCDC61, CCDC62, CCDC66, CCDC68, CCDC69, CCDC7, CCDC71, CCDC71L, CCDC74A, CCDC77, CCDC78, CCDC8, CCDC82, CCDC83, CCDC85A, CCDC85B, CCDC85C, CCDC86,
CCDC87, CCDC88A, CCDC88B, CCDC88C, CCDC9, CCDC90B, CCDC91, CCDC92, CCDC93, CCDC97, CCDC9B, CCER1, CCHCR1, CCIN, CCKBR, CCL13, CCL15, CCL15-CCL14, CCL16, CCL17, CCL2, CCL20, CCL23, CCL25, CCL27,
CCL28, CCL3, CCL3L1, CCL4, CCL4L1, CCL8, CCM2, CCM2L, CCN1, CCN2, CCN3, CCN5, CCNA2, CCNB1, CCNB1IP1, CCNB2, CCNB3, CCNC, CCND1, CCND2, CCND3, CCNDBP1, CCNE1, CCNE2, CCNF,
CCNG1, CCNG2, CCNH, CCNI, CCNI2, CCNJ, CCNJL, CCNK, CCNL1, CCNL2, CCNO, CCNP, CCNQ, CCNT1, CCNT2, CCNY, CCNYL1, CCP110, CCPG1, CCR1, CCR10, CCR4, CCR5, CCR6, CCR7,
CCR8, CCRL2, CCS, CCSAP, CCSER1, CCSER2, CCT2, CCT3, CCT4, CCT5, CCT6A, CCT6B, CCT7, CCT8, CCZ1, CCZ1B, CD109, CD14, CD163L1, CD164, CD177, CD180, CD19, CD1D, CD200,
CD209, CD22, CD226, CD24, CD248, CD274, CD276, CD28, CD2AP, CD2BP2, CD300A, CD300H, CD300LF, CD300LG, CD302, CD320, CD34, CD36, CD37, CD38, CD4, CD40, CD44, CD46, CD47,
CD48, CD5, CD52, CD53, CD55, CD58, CD59, CD5L, CD6, CD63, CD68, CD69, CD70, CD72, CD74, CD79A, CD79B, CD80, CD81, CD82, CD83, CD86, CD8A, CD9, CD96,
CD99, CD99L2, CDADC1, CDAN1, CDC123, CDC14A, CDC14B, CDC16, CDC20, CDC20B, CDC23, CDC25A, CDC25B, CDC25C, CDC26, CDC27, CDC34, CDC37, CDC37L1, CDC40, CDC42, CDC42BPA, CDC42BPB, CDC42BPG, CDC42EP1,
CDC42EP2, CDC42EP3, CDC42EP4, CDC42EP5, CDC42SE1, CDC42SE2, CDC45, CDC50A, CDC50B, CDC5L, CDC6, CDC7, CDC73, CDCA2, CDCA3, CDCA4, CDCA5, CDCA7, CDCA7L, CDCA8, CDCP1, CDH1, CDH10, CDH12, CDH17,
CDH18, CDH2, CDH22, CDH23, CDH24, CDH26, CDH3, CDH4, CDH5, CDH6, CDHR1, CDHR2, CDHR3, CDIN1, CDIP1, CDIPT, CDK1, CDK10, CDK11A, CDK11B, CDK12, CDK13, CDK14, CDK15, CDK16,
CDK17, CDK18, CDK19, CDK2, CDK20, CDK2AP1, CDK2AP2, CDK3, CDK4, CDK5, CDK5R1, CDK5R2, CDK5RAP1, CDK5RAP2, CDK5RAP3, CDK6, CDK7, CDK8, CDK9, CDKAL1, CDKL1, CDKL3, CDKL4, CDKL5, CDKN1A,
CDKN1B, CDKN1C, CDKN2A, CDKN2AIP, CDKN2B, CDKN2C, CDKN2D, CDKN3, CDNF, CDO1, CDON, CDPF1, CDR2, CDR2L, CDS1, CDS2, CDT1, CDV3, CDX2, CDYL, CDYL2, CEACAM1, CEACAM7, CEBPA, CEBPB,
CEBPD, CEBPE, CEBPG, CEBPZ, CEBPZOS, CECR2, CEL, CELA3A, CELF1, CELF2, CELF3, CELF4, CELF5, CELF6, CELSR1, CELSR2, CELSR3, CEMIP, CEMIP2, CEMP1, CENATAC, CEND1, CENPA, CENPB, CENPBD1P,
CENPC, CENPE, CENPF, CENPH, CENPI, CENPK, CENPL, CENPM, CENPN, CENPO, CENPP, CENPQ, CENPS, CENPS-CORT, CENPT, CENPU, CENPV, CENPW, CENPX, CEP104, CEP112, CEP120, CEP126, CEP128, CEP131,
CEP135, CEP15, CEP152, CEP162, CEP164, CEP170, CEP170B, CEP19, CEP192, CEP20, CEP250, CEP290, CEP295, CEP350, CEP41, CEP43, CEP44, CEP55, CEP57, CEP57L1, CEP63, CEP68, CEP70, CEP72, CEP76,
CEP78, CEP83, CEP85, CEP85L, CEP89, CEP95, CEP97, CEPT1, CER1, CERCAM, CERKL, CERS4, CERS5, CERS6, CERT1, CES1, CES2, CES4A, CES5A, CETN2, CETN3, CFAP100, CFAP119, CFAP126, CFAP141,
CFAP144, CFAP184, CFAP20, CFAP206, CFAP20DC, CFAP210, CFAP221, CFAP251, CFAP263, CFAP276, CFAP298, CFAP298-TCP10L, CFAP299, CFAP36, CFAP410, CFAP418, CFAP43, CFAP44, CFAP45, CFAP46, CFAP52, CFAP53, CFAP54, CFAP57, CFAP58,
CFAP61, CFAP65, CFAP68, CFAP69, CFAP70, CFAP73, CFAP74, CFAP77, CFAP90, CFAP91, CFAP92, CFAP95, CFAP96, CFAP97, CFAP97D1, CFAP99, CFB, CFD, CFDP1, CFHR4, CFL1, CFL2, CFLAR, CFTR, CGAS,
CGB1, CGB2, CGB7, CGGBP1, CGN, CGREF1, CGRRF1, CH25H, CHAC1, CHAC2, CHAD, CHAF1A, CHAF1B, CHAMP1, CHAT, CHCHD1, CHCHD10, CHCHD2, CHCHD3, CHCHD4, CHCHD5, CHCHD6, CHCHD7, CHCT1, CHD1,
CHD1L, CHD2, CHD3, CHD4, CHD5, CHD6, CHD7, CHD8, CHD9, CHDH, CHEK1, CHEK2, CHERP, CHFR, CHGB, CHI3L1, CHI3L2, CHIA, CHIC2, CHIT1, CHKA, CHKB, CHKB-CPT1B, CHL1, CHLSN,
CHM, CHML, CHMP1A, CHMP1B, CHMP2A, CHMP2B, CHMP3, CHMP4A, CHMP4B, CHMP4C, CHMP5, CHMP6, CHMP7, CHN1, CHN2, CHORDC1, CHP1, CHPF, CHPF2, CHPT1, CHRAC1, CHRDL1, CHRFAM7A, CHRM1, CHRM3,
CHRM5, CHRNA1, CHRNA2, CHRNA3, CHRNA4, CHRNA5, CHRNA7, CHRNB1, CHRNB2, CHRNB3, CHRNB4, CHRND, CHRNE, CHST10, CHST11, CHST12, CHST13, CHST14, CHST15, CHST2, CHST3, CHST5, CHST6, CHST7, CHST8,
CHST9, CHSY1, CHSY3, CHTF18, CHTF8, CHTOP, CHUK, CHURC1, CHURC1-FNTB, CIAO1, CIAO2A, CIAO2B, CIAO3, CIAPIN1, CIART, CIB1, CIB2, CIB3, CIB4, CIBAR1, CIC, CIDEB, CIDEC, CIITA, CILK1,
CILP, CILP2, CIMAP1B, CIMAP1D, CIMAP3, CIMIP2C, CIMIP5, CIMIP6, CINP, CIP2A, CIPC, CIRBP, CIROP, CIRSR, CISD1, CISD2, CISD3, CISH, CIT, CITED1, CITED2, CITED4, CIZ1, CKAP2, CKAP2L,
CKAP4, CKAP5, CKB, CKLF, CKLF-CMTM1, CKMT1A, CKS1B, CKS2, CLASP1, CLASP2, CLASRP, CLBA1, CLCC1, CLCF1, CLCN2, CLCN3, CLCN4, CLCN5, CLCN6, CLCN7, CLCNKB, CLDN1, CLDN10, CLDN11, CLDN12,
CLDN14, CLDN15, CLDN16, CLDN19, CLDN2, CLDN22, CLDN23, CLDN25, CLDN3, CLDN4, CLDN6, CLDN7, CLDN8, CLDN9, CLDND1, CLDND2, CLEC12B, CLEC16A, CLEC17A, CLEC1A, CLEC2B, CLEC2D, CLEC2L, CLEC3A, CLEC3B,
CLEC4A, CLEC4D, CLEC7A, CLECL1, CLGN, CLHC1, CLIC1, CLIC4, CLIC5, CLIC6, CLINT1, CLIP1, CLIP2, CLIP3, CLIP4, CLK1, CLK2, CLK3, CLK4, CLMB, CLMN, CLMP, CLN3, CLN5, CLN6,
CLN8, CLNS1A, CLOCK, CLP1, CLPB, CLPP, CLPSL2, CLPTM1, CLPTM1L, CLPX, CLRN2, CLSPN, CLSTN1, CLSTN2, CLSTN3, CLTA, CLTB, CLTC, CLTCL1, CLU, CLUH, CLUL1, CLXN, CLYBL, CMA1,
CMAS, CMC1, CMC2, CMC4, CMIP, CMKLR2, CMPK1, CMPK2, CMSS1, CMTM3, CMTM4, CMTM6, CMTM7, CMTM8, CMTR1, CMTR2, CNBD2, CNBP, CNDP2, CNEP1R1, CNGA1, CNGA4, CNGB1, CNIH1, CNIH2,
CNIH3, CNIH4, CNKSR1, CNKSR2, CNKSR3, CNMD, CNN1, CNN2, CNN3, CNNM1, CNNM2, CNNM3, CNNM4, CNOT1, CNOT10, CNOT11, CNOT12, CNOT2, CNOT3, CNOT4, CNOT6, CNOT6L, CNOT7, CNOT8, CNOT9,
CNP, CNPPD1, CNPY1, CNPY2, CNPY3, CNPY4, CNR1, CNR2, CNRIP1, CNST, CNTD1, CNTFR, CNTLN, CNTN2, CNTN3, CNTN4, CNTNAP1, CNTNAP2, CNTNAP5, CNTRL, CNTROB, COA1, COA3, COA4, COA5,
COA6, COA7, COA8, COASY, COBL, COBLL1, COCH, COG1, COG2, COG3, COG4, COG5, COG6, COG7, COG8, COIL, COL11A1, COL12A1, COL13A1, COL16A1, COL17A1, COL18A1, COL19A1, COL1A1, COL1A2,
COL20A1, COL21A1, COL22A1, COL23A1, COL24A1, COL25A1, COL27A1, COL2A1, COL3A1, COL4A1, COL4A2, COL4A3, COL4A4, COL4A5, COL4A6, COL5A1, COL6A1, COL6A2, COL7A1, COL8A1, COL8A2, COL9A1, COL9A2, COL9A3, COLEC11,
COLEC12, COLGALT1, COLGALT2, COMMD1, COMMD10, COMMD2, COMMD3, COMMD3-BMI1, COMMD4, COMMD5, COMMD6, COMMD7, COMMD8, COMMD9, COMT, COMTD1, COP1, COPA, COPB1, COPB2, COPE, COPG1, COPG2, COPRS, COPS2,
COPS3, COPS4, COPS5, COPS6, COPS7A, COPS7B, COPS8, COPS9, COPZ1, COPZ2, COQ10A, COQ10B, COQ2, COQ3, COQ4, COQ5, COQ6, COQ7, COQ8A, COQ8B, COQ9, CORIN, CORO1A, CORO1B, CORO1C,
CORO2A, CORO2B, CORO6, CORO7, CORO7-PAM16, COTL1, COX10, COX11, COX14, COX15, COX16, COX17, COX18, COX19, COX20, COX4I1, COX5A, COX5B, COX6A1, COX6B1, COX6C, COX7A2, COX7A2L, COX7B, COX7C,
COX8A, COX8C, COXFA4, COXFA4L2, COXFA4L3, CP, CPA2, CPA3, CPA6, CPAMD8, CPAP, CPB1, CPB2, CPD, CPE, CPEB1, CPEB2, CPEB3, CPEB4, CPED1, CPLANE1, CPLANE2, CPLX1, CPLX2, CPLX3,
CPM, CPN1, CPN2, CPNE1, CPNE2, CPNE3, CPNE4, CPNE5, CPNE7, CPNE8, CPOX, CPPED1, CPQ, CPS1, CPSF1, CPSF2, CPSF3, CPSF4, CPSF4L, CPSF6, CPSF7, CPT1A, CPT1B, CPT2, CPVL,
CPZ, CR1L, CR2, CRABP1, CRABP2, CRACD, CRACDL, CRACR2A, CRACR2B, CRADD, CRAMP1, CRAT, CRB1, CRB3, CRBN, CRCP, CREB1, CREB3, CREB3L1, CREB3L2, CREB3L3, CREB3L4, CREB5, CREBBP, CREBL2,
CREBRF, CREBZF, CREG1, CREG2, CRELD1, CRELD2, CREM, CRH, CRHR1, CRIM1, CRIP1, CRIP2, CRIP3, CRIPAK, CRIPT, CRIPTO, CRISP3, CRISPLD1, CRISPLD2, CRK, CRKL, CRLF1, CRLF3, CRLS1, CRMP1,
CRNKL1, CROCC, CROT, CRP, CRTAC1, CRTAM, CRTAP, CRTC1, CRTC2, CRTC3, CRX, CRY1, CRY2, CRYBA2, CRYBB1, CRYBB2, CRYBG1, CRYBG2, CRYBG3, CRYGC, CRYGS, CRYL1, CRYM, CRYZ, CRYZL1,
CS, CSAD, CSDE1, CSE1L, CSF1, CSF2RA, CSF2RB, CSF3, CSGALNACT1, CSGALNACT2, CSH2, CSHL1, CSK, CSKMT, CSMD1, CSMD2, CSMD3, CSNK1A1, CSNK1A1L, CSNK1D, CSNK1E, CSNK1G1, CSNK1G2, CSNK1G3, CSNK2A1,
CSNK2A2, CSNK2A2IP, CSNK2B, CSPP1, CSRNP1, CSRNP2, CSRNP3, CSRP1, CSRP2, CST3, CST5, CST9, CSTA, CSTB, CSTF1, CSTF2, CSTF2T, CSTF3, CSTPP1, CT45A1, CT45A10, CT62, CTBP1, CTBP2, CTBS,
CTC1, CTCF, CTCFL, CTDNEP1, CTDP1, CTDSP1, CTDSP2, CTDSPL, CTDSPL2, CTH, CTHRC1, CTIF, CTNNA1, CTNNA2, CTNNA3, CTNNAL1, CTNNB1, CTNNBIP1, CTNNBL1, CTNND1, CTNND2, CTNS, CTPS1, CTPS2, CTR9

Transcription factor: FOXP1 (forkhead box P1)
